Organism: Candidozyma auris
Source: Gene Ontology annotations
Aspect: biological process
Evidence codes: IEA electronic annotation

Genes annotated directly: acts upstream of or within, IEA (7):
B9J08_001311, B9J08_001340, B9J08_002308, B9J08_000561, B9J08_004241, B9J08_002203, B9J08_000354

GO term: mitotic actomyosin contractile ring assembly
Any actomyosin contractile ring assembly that is involved in mitotic cytokinesis.
Identifier: GO:1903475
Synonyms: actomyosin contractile ring assembly involved in cytokinesis after mitosis; contractile ring assembly involved in mitotic cytokinesis; cytokinesis, actomyosin contractile ring assembly involved in mitotic cytokinesis
Parent terms: is a actomyosin contractile ring assembly; is a assembly of actomyosin apparatus involved in mitotic cytokinesis
